PMC3470785-NIHMS377161-supplement-14.pdf-100-ZFHX2 ZFHX2
Homo sapiens, Enrichr library Rummagene transcription factors

Study: PMC3470785
Set type: gene sets mined from supplementary tables of open-access papers
Resource: https://rummagene.com/

Genes (40):
- HIPK3 (homeodomain interacting protein kinase 3)
- PSG3 (pregnancy specific beta-1-glycoprotein 3)
- CEACAM7 (CEA cell adhesion molecule 7)
- CEACAM5 (CEA cell adhesion molecule 5)
- RBPJ (recombination signal binding protein for immunoglobulin kappa J region)
- PSG8 (pregnancy specific beta-1-glycoprotein 8)
- RAB1A (RAB1A, member RAS oncogene family)
- CEACAM6 (CEA cell adhesion molecule 6)
- LRP2BP (LRP2 binding protein)
- NLGN4X (neuroligin 4 X-linked)
- PSMD9 (proteasome 26S subunit, non-ATPase 9)
- PSG7 (pregnancy specific beta-1-glycoprotein 7)
- CABP2 (calcium binding protein 2)
- HUWE1 (HECT, UBA and WWE domain containing E3 ubiquitin protein ligase 1)
- PSG4 (pregnancy specific beta-1-glycoprotein 4)
- ATOSB (atos homolog B)
- PKP2 (plakophilin 2)
- PSG9 (pregnancy specific beta-1-glycoprotein 9)
- DLG3 (discs large MAGUK scaffold protein 3)
- SEC13 (SEC13 homolog, nuclear pore and COPII component)
- PRMT8 (protein arginine methyltransferase 8)
- GORASP2 (golgi reassembly stacking protein 2)
- ZNF711 (ZFX family zinc finger ZNF711)
- NCOR2 (nuclear receptor corepressor 2)
- NR6A1 (nuclear receptor subfamily 6 group A member 1)
- MUTYH (mutY DNA glycosylase)
- KRT12 (keratin 12)
- POLQ (DNA polymerase theta)
- OPRD1 (opioid receptor delta 1)
- ATP6AP1 (ATPase H+ transporting accessory protein 1)
- CEACAM1 (CEA cell adhesion molecule 1)
- GAS7 (growth arrest specific 7)
- NLGN4Y (neuroligin 4 Y-linked)
- RNF125 (ring finger protein 125)
- PSG1 (pregnancy specific beta-1-glycoprotein 1)
- PSG6 (pregnancy specific beta-1-glycoprotein 6)
- S100A5 (S100 calcium binding protein A5)
- PROS1 (protein S)
- NINL (ninein like)
- RBCK1 (RANBP2-type and C3HC4-type zinc finger containing 1)
